MP_DILATED_HEART
Mus musculus, MSigDB 2026.2.Mm, Mammalian Phenotype Ontology

stretched or widened aperture of one or more of the luminal spaces of the heart, usually with an increase in contained fluid

Exact source: MP:0004937

Members (215):
Trex1, Erbb2, Fnip1, Adra2b, Pdlim3, Ywhae, Lias, Nol3, Hand2, Nrg1, Mir1a-2, Zfpm2, Mto1, Wdfy3, Epha3, Adipoq, Hoxa3, D830005E20Rik, Aifm1, Ppp1r13l, Hrc, Cox7a1, Fbn1, Hey2, Pikfyve,
Tgfb2, Efcab14, Pnpla2, Osr1, mt-Rnr2, Opa3, Hexim1, Grk2, Scn5a, Tbx20, Terc, Pdcd1, Grem2, Pex1, Gata4, Ubp1, Atpaf1, Mospd3, Raf1, Alpk3, Jarid2, Large1, Ace, Cmya5, Crk,
Hells, Mcoln1, Sptan1, Myh6, Srd5a3, Hsd17b7, Ctnna3, Ckmt2, Gja5, Fbln5, Edn1, Mir22, Tatdn1, Sema3a, Polg, Ldb3, Eddm3b, Tnni3k, Dsg2, Esr2, Tnnt2, Cav1, Synm, Ntf3, Lpo,
Sgcd, Nrp1, Trim54, Ppp3r1, Mrps12, Ncf1, Ttn, Abca5, Abl1, Rbm20, Kidins220, Arhgap40, Nox4, Mir1a-1, Myh10, Atp2a2, Kras, Ltbp4, Myoz2, Klf15, Myh11, Pdgfrb, Fgf9, Rxra, Adam19,
Nkx2-5, Lemd2, Pierce1, Flna, Cluh, Nprl3, Slc6a6, Irx4, Gt(ROSA)26Sor, Ntrk3, Baz1b, Phc1, Gab1, Snx25, Zswim8, Igf2r, Hdac7, Nexn, Zdhhc2, Pax3, Timp3, Myo18b, Abcc9, Hycc1, Vcan,
Abi1, Cap2, Mef2a, Nos3, Nebl, Ncam2, Myl7, Slc4a1, Mrgprd, Gaa, Bag5, Lmod2, Sulf1, Fgf16, Rb1cc1, Lama4, Smarcd3, Hoxb4, Arid3b, Ighmbp2, Csrp3, Npr1, Htr2b, Gys1, Ptpn11,
Adgrg6, Lamp2, Speg, Cav3, Th, Agtr2, Dnm1l, Slco2a1, Bcl6, Dusp7, Gas2l3, G6pdx, Pak4, Fkbp1a, Ngf, Mapkap1, Mybpc3, Pdgfb, Ly6e, Sod2, Slc6a4, Il6, Myl2, Pdlim5, Zfp280d,
Chd7, Kcnj8, Fbxw5, Gja1, Hmox1, Ptger4, Rbm39, Pcdhgc3, Hbegf, Foxm1, Chga, Zmpste24, Acot12, Ywhaq, Wasl, Cyp51, Ace2, Lmna, A1cf, Tbx5, Hnrnpa1, Crkl, Fes, 3425401B19Rik, Plce1,
Hand1, Ackr3, Mlip, Mrtfa, Lrrc10, Des, Hadha, Mmp2, Srsf10, Ppp1r14d, Pdlim7, Ctsl, Csnk2a1, Ssr1, Col1a2
